TADA2B
Homo sapiens, Harmonizome dataset Pathway Commons Protein-Protein Interactions

transcriptional adaptor 2B. TADA2B functions as a transcriptional adaptor protein that potentiates transcription through coordination of histone acetyltransferase (HAT) activity and by linking activation factors to basal transcriptional machinery (Barlev et al., 2003 [PubMed 12972612]).[supplied by OMIM, Apr 2010] (NCBI Entrez Gene Database, 93624)

Link: http://www.ncbi.nlm.nih.gov/gene/93624
Set type: interacting protein
Association: protein-protein associations from low-throughput or high-throughput protein-protein interaction data
Measurement: association by data aggregation

Genes (35):
- SGF29 (SAGA complex associated factor 29)
- USP27X (ubiquitin specific peptidase 27 X-linked)
- SUPT3H (SPT3 homolog, SAGA and STAGA complex component)
- TRRAP (transformation/transcription domain associated protein)
- KIF7 (kinesin family member 7)
- TADA3 (transcriptional adaptor 3)
- H3C15 (H3 clustered histone 15)
- MBIP (MAP3K12 binding inhibitory protein 1)
- SUPT7L (SPT7 like, STAGA complex subunit gamma)
- CNOT10 (CCR4-NOT transcription complex subunit 10)
- ENY2 (ENY2 transcription and export complex 2 subunit)
- PREPL (prolyl endopeptidase like)
- UBC (ubiquitin C)
- TAF6L (TATA-box binding protein associated factor 6 like)
- NRF1 (nuclear respiratory factor 1)
- POFUT2 (protein O-fucosyltransferase 2)
- SREBF1 (sterol regulatory element binding transcription factor 1)
- HECW2 (HECT, C2 and WW domain containing E3 ubiquitin protein ligase 2)
- SUPT20H (SPT20 homolog, SAGA complex component)
- DR1 (down-regulator of transcription 1)
- KAT2A (lysine acetyltransferase 2A)
- TAF5L (TATA-box binding protein associated factor 5 like)
- ATXN7L3 (ataxin 7 like 3)
- USP22 (ubiquitin specific peptidase 22)
- KLHL23 (kelch like family member 23)
- SND1 (staphylococcal nuclease and tudor domain containing 1)
- SIRT1 (sirtuin 1)
- TAF9 (TATA-box binding protein associated factor 9)
- ATXN7L3B (ataxin 7 like 3B)
- ATXN7L2 (ataxin 7 like 2)
- TADA1 (transcriptional adaptor 1)
- CNOT1 (CCR4-NOT transcription complex subunit 1)
- AASDHPPT (aminoadipate-semialdehyde dehydrogenase-phosphopantetheinyl transferase)
- H3C2 (H3 clustered histone 2)
- DEDD (death effector domain containing)
